Organism: Homo sapiens
Source: Enrichr library ClinVar 2025
Set type: genes associated with a disease
Resource: https://www.ncbi.nlm.nih.gov/clinvar/

Genes (11):
- ACTN1 (actinin alpha 1)
- CD36 (CD36 molecule (CD36 blood group))
- GFI1B (growth factor independent 1B transcriptional repressor)
- GP6 (glycoprotein VI platelet)
- ITGA2 (integrin subunit alpha 2)
- ITGA2B (integrin subunit alpha 2b)
- ITGB3 (integrin subunit beta 3)
- MOCS2 (molybdenum cofactor synthesis 2)
- P2RY12 (purinergic receptor P2Y12)
- RASGRP2 (RAS guanyl releasing protein 2)
- SLFN14 (schlafen family member 14)

Set: PLATELET- DISORDER
